Transcription factor: HOXB5 (homeobox B5)
Species: Homo sapiens
Database: ChEA3 tissue library, brain
Content: genes co-expressed with the factor in samples of this tissue

Co-expressed genes (300):
RBP1, HOXB3, HOXC5, SKAP2, HOXA5, HOXB6, GFRA1, STMN2, HOXA3, ISL1, HOXA1, HOXB8, HOXD3, NELL1, NREP, SLIT2, GLRA2, ONECUT2, BACH2, HOXB9, AL355480.3, SLIT3, INA, SLC44A5, MEIS1,
DCX, ACTG1P23, PBX1, CRMP1, SLC5A7, PLPPR1, ZMIZ1, MLLT11, PBX3, TMEM176B, AC009977.1, HOXC4, RP11-1217F2.9, RUNX1T1, MLLT3, TMEM132E, P2RX3, HOXA4, AC107081.1, ZSWIM6, MNX1, DUSP4, CYP26B1, TMSB10P1, ONECUT1,
GLRA1, ELAVL4, XPR1, NRG1, DPYSL5, MAPRE2, MAP6, DPYSL3, ELAVL2, RP11-112L18.1, NCAM1, AC008914.1, MAP1B, SUMO2P2, CLASP1, NRP1, NGFR, MTRNR2L2, TSHZ1, REEP1, DPYSL2, RP11-834C11.7, DAAM1, LLNLF-187D8.1, KIDINS220,
PCDHB2, AKR1C1, SLCO1B1, ATAT1, AL132640.1, CDC42, MEIS3P1, KCNIP4, AC009336.19, TUBB3, IGLON5, ANXA2P2, MMD, WARS1, TMCC1, EBF3, CDH12, BSPH1, HOXB4, SLC18A3, TUBA1A, GPR173, PRPH, TSHZ3, RP11-368M16.10,
NEFM, AC073476.1, GPC2, GAP43, HOXB1, NECTIN4-AS1, ARHGAP36, PHOX2B, MTND5P33, HOXD1, SCRT2, BAZ2B, GSK3B, SBK1, RP11-145O15.2, RBFOX2, KIF26A, VANGL2, RP11-463C14.1, C10orf95, NSG1, PLPPR3, MTND6P33, SFMBT2, CTB-79E8.3,
ANKS1A, LBH, AKAP6, SOX14, GNG3, CHRNB4, HRK, TUBB, MEIS2, SCML4, MAFA, XKR4, NKX1-1, LHX3, RP11-208G20.2, CACNA1H, ZSWIM5, RP11-265D19.7, OCIAD2, ASNS, SKAP1, AC073072.1, CNST, MAML3, SCN3A,
CELF3, ASXL3, SCN9A, TP53BP1, TSHZ2, RP11-350D17.3, ANXA2, MATCAP1, PPP1R14C, RP5-884C9.3, AL022344.2, HSD11B2, TRIM67, RXRG, RP11-159F24.2, BMS1P17, RP11-157L3.6, CELSR3, SEMA3C, GRB2, RGMB, RARB, SEPTIN6, OR13H1, MYT1,
AC007347.1, CADM1, CSNK1G2P1, NOVA2, PDLIM1, ECEL1, AC004824.1, AC004824.2, AC008759.1, RP11-411B6.6, GLG1, TMSB4XP8, EIF4G2, NOL4L, FNBP1L, SMPD3, OR51J1, IGF1R, SYN3, RNF152, USP9YP5, TMSB4XP2, GAB2, DAP3P1, ENOX2,
NEFL, RAB3B, RAI1, PAFAH1B3, GDAP1L1, FABP6, ALDH1A2, AC131263.1, NKAIN1, AC024060.1, DNAJC22, MAFB, UBA1, SLC24A3, ST6GAL1, DLC1, RP1-106C24.1, CD19, TSPY14P, TAC1, JPT1, LYPD1, STAR, SH3BGRL2, MAPK8,
RP1-223H12.5, AC008268.2, AC092170.1, SERPINB9, KDM6B, TCP11X2, KIAA1549, RP11-548K12.13, VWC2L, ISL2, TCP11X1, CAMSAP3, ZC2HC1A, HS3ST5, RP1-315G1.1, ST8SIA2, NXPH4, AC093826.1, DUX4L45, ATP6V0B, PTPRS, PDZRN3, TSPAN2, MAGED4, TMSB4XP1,
ESRRG, CEP170, SPANXN4, PHPT1, PARP6, AKR1C2, NRP2, AC144838.3, PGM2L1, RP11-1113L8.6, CACNG4, LHX4, CDH24, COX6CP13, TTC3, AP001052.1, PLXNA3, MANEAL, LIX1, XKR7, NXF2, AP002884.2, EBF1, ZNF697, RP11-404K5.1,
RBMS3, CD200, WDR86, DRD2, DYNLT1, NYAP2, TMSB10, FNDC5, CCDC184, PLEKHA6, FSTL4, TRH, SMAD1, ST8SIA6, USP22, ACOT7, KIF21B, COX6A1, HCN3, TUBB2B, COX5BP8, HMGB1P47, YWHAZ, TLCD3B, DCAF7
